Organism: Homo sapiens
Source: miEAA, NPInter precursor

microRNAs (2):
- hsa-mir-6838
- hsa-mir-122

microRNA set: LINC00242
